Relations of Homo sapiens ARAF in MSigDB transcription factor motif sets, through Pathway Commons

ARAF has its expression controlled by FOXO4; NRF1.